# cfa-miR-507b

Organism: Canis lupus familiaris
Source: miRDB v6.0
Method: targets predicted by MirTarget, scored from 50 to 100; a score above 80 is most likely real

Predicted targets, score 80 to 90 (62):
- ADGRL2 (adhesion G protein-coupled receptor L2)
- AHR (aryl hydrocarbon receptor)
- ANKIB1 (ankyrin repeat and IBR domain containing 1)
- ANKLE2 (ankyrin repeat and LEM domain containing 2)
- ARHGAP6 (Rho GTPase activating protein 6)
- BICC1 (BicC family RNA binding protein 1)
- BRWD3 (bromodomain and WD repeat domain containing 3)
- C25H2orf72 (chromosome 25 C2orf72 homolog)
- CALCR (calcitonin receptor)
- CBLIF (cobalamin binding intrinsic factor)
- DCUN1D1 (defective in cullin neddylation 1 domain containing 1)
- DEPTOR (DEP domain containing MTOR interacting protein)
- DNAAF9 (dynein axonemal assembly factor 9)
- DSC1 (desmocollin 1)
- ELL (elongation factor for RNA polymerase II)
- EVI5 (ecotropic viral integration site 5)
- FEM1B (fem-1 homolog B)
- FOXO4 (forkhead box O4)
- FRMD5 (FERM domain containing 5)
- GNE (glucosamine (UDP-N-acetyl)-2-epimerase/N-acetylmannosamine kinase)
- HOXA5 (homeobox A5)
- HOXA9 (homeobox A9)
- IFT88 (intraflagellar transport 88)
- INO80D (INO80 complex subunit D)
- KDELR2 (KDEL endoplasmic reticulum protein retention receptor 2)
- KLHL7 (kelch like family member 7)
- LAMC1 (laminin subunit gamma 1)
- MAP2K1 (mitogen-activated protein kinase kinase 1)
- MGAT2 (alpha-1,6-mannosyl-glycoprotein 2-beta-N-acetylglucosaminyltransferase)
- MORF4L2 (mortality factor 4 like 2)
- NUS1 (NUS1 dehydrodolichyl diphosphate synthase subunit)
- OVOL1 (ovo like transcriptional repressor 1)
- OXGR1 (oxoglutarate receptor 1)
- PHYHIPL (phytanoyl-CoA 2-hydroxylase interacting protein like)
- PIK3CA (phosphatidylinositol-4,5-bisphosphate 3-kinase catalytic subunit alpha)
- PPP4R3A (protein phosphatase 4 regulatory subunit 3A)
- PRRG3 (proline rich and Gla domain 3)
- PRRT3 (proline rich transmembrane protein 3)
- PRRX1 (paired related homeobox 1)
- PRTG (protogenin)
- PTP4A1 (protein tyrosine phosphatase 4A1)
- PURA (purine rich element binding protein A)
- RAPGEF4 (Rap guanine nucleotide exchange factor 4)
- RASGRP3 (RAS guanyl releasing protein 3)
- RASSF8 (Ras association domain family member 8)
- RGS2 (regulator of G protein signaling 2)
- SERPINB2 (serpin family B member 2)
- SESN3 (sestrin 3)
- SLC22A5 (solute carrier family 22 member 5)
- SOX6 (SRY-box transcription factor 6)
- SPAST (spastin)
- ST6GALNAC3 (ST6 N-acetylgalactosaminide alpha-2,6-sialyltransferase 3)
- STX5 (syntaxin 5)
- TMEM198 (transmembrane protein 198)
- TTPAL (alpha tocopherol transfer protein like)
- UNC13C (unc-13 homolog C)
- UNC5D (unc-5 netrin receptor D)
- WDR82 (WD repeat domain 82)
- YIPF4 (Yip1 domain family member 4)
- ZEB1 (zinc finger E-box binding homeobox 1)
- ZNF609 (zinc finger protein 609)
- ZPBP (zona pellucida binding protein)

Predicted targets, score 90 to 100 (46):
- C4H5orf22 (chromosome 4 C5orf22 homolog)
- ZFP36L1 (ZFP36 ring finger protein like 1)
- SIN3B (SIN3 transcription regulator family member B)
- NTN4 (netrin 4)
- B4GALNT1 (beta-1,4-N-acetyl-galactosaminyltransferase 1)
- MAP3K3 (mitogen-activated protein kinase kinase kinase 3)
- PLCB4 (phospholipase C beta 4)
- VAT1L (vesicle amine transport 1 like)
- HOOK3 (hook microtubule tethering protein 3)
- GCNT1 (glucosaminyl (N-acetyl) transferase 1)
- MTSS1 (MTSS I-BAR domain containing 1)
- MTOR (mechanistic target of rapamycin kinase)
- ZBTB41 (zinc finger and BTB domain containing 41)
- TAC1 (tachykinin precursor 1)
- LRRC7 (leucine rich repeat containing 7)
- ITPR1 (inositol 1,4,5-trisphosphate receptor type 1)
- PRKCE (protein kinase C epsilon)
- SLC9A4 (solute carrier family 9 member A4)
- EZR (ezrin)
- REV1 (REV1 DNA directed polymerase)
- ADGRB3 (adhesion G protein-coupled receptor B3)
- PHF20L1 (PHD finger protein 20 like 1)
- SLC26A9 (solute carrier family 26 member 9)
- SLC1A1 (solute carrier family 1 member 1)
- CDH20 (cadherin 20)
- GBP5 (guanylate binding protein 5)
- CHST10 (carbohydrate sulfotransferase 10)
- NEXMIF (neurite extension and migration factor)
- MED1 (mediator complex subunit 1)
- SH3BP5 (SH3 domain binding protein 5)
- CYRIB (CYFIP related Rac1 interactor B)
- RALGPS1 (Ral GEF with PH domain and SH3 binding motif 1)
- CTDSP1 (CTD small phosphatase 1)
- FOXF2 (forkhead box F2)
- DGKH (diacylglycerol kinase eta)
- SLF2 (SMC5-SMC6 complex localization factor 2)
- TC2N (tandem C2 domains, nuclear)
- PLPPR4 (phospholipid phosphatase related 4)
- PNPLA8 (patatin like phospholipase domain containing 8)
- SLC16A9 (solute carrier family 16 member 9)
- HBEGF (heparin binding EGF like growth factor)
- SLC35F5 (solute carrier family 35 member F5)
- TRIB3 (tribbles pseudokinase 3)
- ST8SIA3 (ST8 alpha-N-acetyl-neuraminide alpha-2,8-sialyltransferase 3)
- CHIC1 (cysteine rich hydrophobic domain 1)
- SLC39A1 (solute carrier family 39 member 1)

Transcript models since retired from RefSeq, score 80 or more (247):
XM_014110989, XM_005626020, XM_005621925, XM_014112814, XM_005628657, XM_014115625, XM_014119778, XM_005618895, XM_857314, XM_014106319, XM_014114893, XM_014114904, XM_005641707, XM_014113872, XM_549199, XM_005641708, XM_846336, XM_005632017, XM_014111812, XM_005638164, XM_853513, XM_014107326, XM_014122692, XM_014119148, XM_014113873,
XM_014109496, XM_014114906, XM_848986, XM_548027, XM_014110584, XM_014106258, XM_014107330, XM_014122686, XM_014111610, XM_014109271, XM_547269, XM_014122696, XM_014115623, XM_014117512, XM_005628505, XM_014118118, XM_014119421, XM_014122691, XM_005629486, XM_851068, XM_014122690, XM_537352, XM_533554, XM_014119420, XM_014119425,
XM_014116554, XM_014110689, XM_005617580, XM_014111710, XM_014115714, XM_014121069, XM_014119419, XM_014122682, XM_014122701, XM_005634032, XM_014106891, XM_014113871, XM_005617582, XM_014121070, XM_014119780, XM_005622295, XM_014110987, XM_005634849, XM_005626808, XM_542722, XM_014119781, XM_014122687, XM_005626928, XM_014116765, XM_005615843,
XM_014114795, XM_014114407, XM_014114416, XM_014119697, XM_005638180, XM_005641507, XM_014106573, XM_005628533, XM_005632016, XM_005627429, XM_014110982, XM_014109626, XM_005628336, XM_005640572, XM_014114395, XM_005627037, XM_014122688, XM_005633698, XM_014122685, XM_005641102, XM_844926, XM_005637190, XM_005628995, XM_014122699, XM_014117881,
XM_014121072, XM_014114405, XM_014118640, XM_014122680, XM_538883, XM_014108703, XM_014114406, XM_005628621, XM_005628506, XM_003639218, XM_014114396, XM_014111168, XM_014109627, XM_014122728, XM_014111813, XM_014110981, XM_005638154, XM_014119782, XM_005634850, XM_005626927, XM_005628961, XM_014109628, XM_014106299, XM_014107334, XM_005628534,
XM_005622987, XM_005618004, XM_005634273, XM_005634274, XM_014110686, XM_014114809, XM_005638494, XM_005634031, XM_014110985, XM_014122693, XM_005633934, XM_005626938, XM_532322, XM_014110688, XM_003433204, XM_014118028, XM_014114902, XM_005621919, XM_547339, XM_014111020, XM_005628994, XM_014114401, XM_014111856, XM_014114905, XM_014114403,
XM_014114393, XM_014114402, XM_014122700, XM_014114195, XM_014110983, XM_014122678, XM_005621922, XM_014106321, XM_014108337, XM_014114397, XM_005637629, XM_014115724, XM_014111573, XM_005627035, XM_005627937, XM_005632018, XM_014110050, XM_014106317, XM_014114399, XM_014108555, XM_014107337, XM_005622809, XM_005641706, XM_014119423, XM_005634272,
XM_014114400, XM_014119424, XM_546056, XM_014118601, XM_014117517, XM_540136, XM_005628962, XM_005632019, XM_014121460, XM_014112260, XM_005617273, XM_014119779, XM_014110986, XM_014117495, XM_003431781, XM_014121984, XM_014122697, XM_014114901, XM_005627936, XM_005627039, XM_014110429, XM_014111609, XM_855641, XM_005640107, XM_014114394,
XM_005627034, XM_014114993, XM_014117997, XM_544689, XM_014122689, XM_005625548, XM_014121985, XM_005641170, XM_005633933, XM_014118027, XM_014110984, XM_014106318, XM_844298, XM_014114415, XM_005617274, XM_005627426, XM_014122694, XM_014114398, XM_014116603, XM_003435650, XM_014119422, XM_014118639, XM_005617581, XM_005640317, XM_005631305,
XM_014119857, XM_005641171, XM_003435472, XM_014122698, XM_005641174, XM_014122679, XM_535407, XM_005641169, XM_014117509, XM_014122695, XM_014111857, XM_014121960, XM_014118936, XM_014115622, XM_014112812, XM_014110988, XM_014111629, XM_005638181, XM_014106300, XM_014120046, XM_005615963, XM_014118119
